positive regulation of inflammatory response to antigenic stimulus
Homo sapiens, Harmonizome dataset GO Biological Process Annotations

Any process that activates or increases the frequency, rate, or extent of an inflammatory response to an antigenic stimulus. (Gene Ontology, GO_0002863)

Link: http://amigo.geneontology.org/amigo/term/GO:0002863
Set type: biological process
Association: gene-biological process associations from curated gene annotations
Measurement: association by literature curation

Genes (9):
C3, CCR7, CD28, CNR1, FCER1A, FCER1G, LTA, TNF, ZP3
